Organism: Homo sapiens
Source: miEAA, TransmiR Transcription factors precursor

microRNAs (1):
- hsa-mir-135a-2

microRNA set: LMX1A
